Murine adenovirus 1: curated Gene Ontology annotations
Source: UniProt-GOA
Evidence codes: ISS sequence or structural similarity

ubiquitin-like ligase-substrate adaptor activity (molecular function, GO:1990756)
- P12536 (E1B 55 kDa protein): enables, ISS

symbiont-mediated perturbation of host ubiquitin-like protein modification (biological process, GO:0039648)
- P12536: involved in, ISS

host cell cytoplasm (cellular component, GO:0030430)
- P12536: located in, ISS; is active in, ISS
- P23125 (Probable early E4 33 kDa protein): located in, ISS

host cell nucleus (cellular component, GO:0042025)
- P12536: located in, ISS
- P23125: located in, ISS
- L1 (Pre-hexon-linking protein IIIa): located in, ISS
